PC(24:1(15Z)/20:5(5Z,8Z,11Z,14Z,17Z))
Homo sapiens, Harmonizome dataset HMDB Metabolites of Enzymes

Link: http://www.hmdb.ca/metabolites/HMDB08807
Set type: metabolite
Association: protein-metabolite associations by manual literature curation
Measurement: association by literature curation

Genes (77):
- ABCB4 (ATP binding cassette subfamily B member 4)
- APOA5 (apolipoprotein A5)
- ARFGAP1 (ARF GTPase activating protein 1)
- ATP10A (ATPase phospholipid transporting 10A (putative))
- ATP10B (ATPase phospholipid transporting 10B (putative))
- ATP10D (ATPase phospholipid transporting 10D (putative))
- ATP11A (ATPase phospholipid transporting 11A)
- ATP11B (ATPase phospholipid transporting 11B (putative))
- ATP11C (ATPase phospholipid transporting 11C (ATP11C blood group))
- ATP8A1 (ATPase phospholipid transporting 8A1)
- ATP8A2 (ATPase phospholipid transporting 8A2)
- ATP8B1 (ATPase phospholipid transporting 8B1)
- ATP8B2 (ATPase phospholipid transporting 8B2)
- ATP8B3 (ATPase phospholipid transporting 8B3)
- ATP8B4 (ATPase phospholipid transporting 8B4 (putative))
- ATP9A (ATPase phospholipid transporting 9A)
- BDH1 (3-hydroxybutyrate dehydrogenase 1)
- CEPT1 (choline/ethanolamine phosphotransferase 1)
- CHKA (choline kinase alpha)
- CHPT1 (choline phosphotransferase 1)
- CLC (Charcot-Leyden crystal galectin)
- LCAT (lecithin-cholesterol acyltransferase)
- LPCAT1 (lysophosphatidylcholine acyltransferase 1)
- LPCAT2 (lysophosphatidylcholine acyltransferase 2)
- LPCAT3 (lysophosphatidylcholine acyltransferase 3)
- LRAT (lecithin retinol acyltransferase)
- LYPLA1 (lysophospholipase 1)
- LYPLA2 (lysophospholipase 2)
- MOGAT2 (monoacylglycerol O-acyltransferase 2)
- PCTP (phosphatidylcholine transfer protein)
- PCYT1A (phosphate cytidylyltransferase 1A, choline)
- PCYT1B (phosphate cytidylyltransferase 1B, choline)
- PEBP1 (phosphatidylethanolamine binding protein 1)
- PEBP4 (phosphatidylethanolamine binding protein 4)
- PEMT (phosphatidylethanolamine N-methyltransferase)
- PITPNA (phosphatidylinositol transfer protein alpha)
- PITPNB (phosphatidylinositol transfer protein beta)
- PITPNM1 (phosphatidylinositol transfer protein membrane associated 1)
- PITPNM2 (phosphatidylinositol transfer protein membrane associated 2)
- PITPNM3 (PITPNM family member 3)
- PLA2G10 (phospholipase A2 group X)
- PLA2G12A (phospholipase A2 group XIIA)
- PLA2G12B (phospholipase A2 group XIIB)
- PLA2G15 (phospholipase A2 group XV)
- PLA2G1B (phospholipase A2 group IB)
- PLA2G2A (phospholipase A2 group IIA)
- PLA2G2C (phospholipase A2 group IIC)
- PLA2G2D (phospholipase A2 group IID)
- PLA2G2E (phospholipase A2 group IIE)
- PLA2G2F (phospholipase A2 group IIF)
- PLA2G3 (phospholipase A2 group III)
- PLA2G4A (phospholipase A2 group IVA)
- PLA2G4B (phospholipase A2 group IVB)
- PLA2G4C (phospholipase A2 group IVC)
- PLA2G4D (phospholipase A2 group IVD)
- PLA2G4E (phospholipase A2 group IVE)
- PLA2G4F (phospholipase A2 group IVF)
- PLA2G5 (phospholipase A2 group V)
- PLA2G6 (phospholipase A2 group VI)
- PLB1 (phospholipase B1)
- PLCD3 (phospholipase C delta 3)
- PLD1 (phospholipase D1)
- PLD2 (phospholipase D2)
- PLD3 (phospholipase D family member 3)
- PLD4 (phospholipase D family member 4)
- PLD6 (phospholipase D family member 6)
- PLSCR1 (phospholipid scramblase 1)
- PLSCR2 (phospholipid scramblase 2)
- PLSCR3 (phospholipid scramblase 3)
- PLSCR4 (phospholipid scramblase 4)
- PLSCR5 (phospholipid scramblase family member 5)
- PLTP (phospholipid transfer protein)
- PNPLA6 (patatin like domain 6, lysophospholipase)
- PTDSS1 (phosphatidylserine synthase 1)
- SCGB1A1 (secretoglobin family 1A member 1)
- SGMS1 (sphingomyelin synthase 1)
- SGMS2 (sphingomyelin synthase 2)
